# Lactose iModulon

Organism: Escherichia coli K-12 MG1655
Source: iModulonDB, dataset modulome
Method: independent component analysis of an RNA expression compendium
Expression variance explained: 0.08%

Member genes:
- lacA (b0342): galactoside O-acetyltransferase [Function unknown]
- lacY (b0343): lactose permease [Inorganic ion transport and metabolism]
- lacZ (b0344): beta-galactosidase [Carbohydrate transport and metabolism]

Regulator: Crp+MarA+H-NS+LacI
Function: Lactose transport and catabolism
Category: Carbon Metabolism
Overlap with the known regulon: precision 100%, recall 100%
